# Amino acid transporter, transmembrane

Organism: Homo sapiens
Source: Harmonizome dataset InterPro Predicted Protein Domain Annotations
Set type: protein domain
Association: protein-protein domain associations by sequence similarity to domain signatures
Measurement: association by computational motif search

Genes (17):
- SLC36A2 (solute carrier family 36 member 2)
- SLC38A6 (solute carrier family 38 member 6)
- SLC32A1 (solute carrier family 32 member 1)
- SLC38A7 (solute carrier family 38 member 7)
- SLC36A4 (solute carrier family 36 member 4)
- SLC38A11 (solute carrier family 38 member 11)
- SLC38A2 (solute carrier family 38 member 2)
- SLC38A10 (solute carrier family 38 member 10)
- SLC36A3 (solute carrier family 36 member 3)
- SLC38A1 (solute carrier family 38 member 1)
- SLC38A12 (solute carrier family 38 member 12)
- SLC38A4 (solute carrier family 38 member 4)
- SLC38A9 (solute carrier family 38 member 9)
- SLC38A3 (solute carrier family 38 member 3)
- SLC38A5 (solute carrier family 38 member 5)
- SLC38A8 (solute carrier family 38 member 8)
- SLC36A1 (solute carrier family 36 member 1)

Link: https://www.ebi.ac.uk/interpro/entry/IPR013057
